Set: negative regulation of protein phosphorylation (GO:0001933)
Species: Drosophila melanogaster
Database: FlyEnrichr library GO Biological Process GeneRIF Predicted zscore
Set type: genes predicted for the term from their co-expression with genes already linked to it

Genes (13):
- Nup153 (Nucleoporin 153kD)
- cg (combgap)
- Ino80 (INO80 complex subunit)
- H (Hairless)
- Trf2 (TATA box binding protein-related factor 2)
- Taf4 (TBP-associated factor 4)
- gro (groucho)
- cos (costa)
- Bub1 (Bub1 kinase)
- fs(1)h (female sterile (1) homeotic)
- PDZ-GEF (PDZ domain-containing guanine nucleotide exchange factor)
- hang (hangover)
- ADD1 (ADD domain-containing protein 1)
